microRNA set: AACCUGG
Species: Gallus gallus
Database: miEAA, miRBase Seed family mature

microRNAs (1):
gga-miR-490-3p
